GO term: gonadotropin-releasing hormone receptor activity
Species: Bos taurus
Database: Gene Ontology annotations
Description: Combining with gonadotropin-releasing hormone to initiate a change in cell activity. Gonadotropin-releasing hormone (GnRH) is a peptide hormone responsible for the release of follicle-stimulating hormone (FSH) and luteinizing hormone (LH) from the anterior pituitary. GnRH is synthesized and released by the hypothalamus.
Identifier: GO:0004968
Synonyms: GnRH receptor activity; gonadotrophin-releasing hormone receptor activity
Parent terms: is a G protein-coupled receptor activity; is a protein-hormone receptor activity
Aspect: molecular function
Evidence codes: IBA biological aspect of ancestor; IEA electronic annotation

Genes annotated directly (2):
- GNRHR (gonadotropin releasing hormone receptor): enables, IBA; IEA
- GPR173 (G protein-coupled receptor 173): enables, IBA
